Gene list: PMC3060339-emmm0003-0089-SD1.pdf-9-ETS1 ETS1
Species: Homo sapiens
Database: Enrichr library Rummagene transcription factors
Study: PMC3060339
Set type: gene sets mined from supplementary tables of open-access papers
Resource: https://rummagene.com/

Genes (14):
- SP7 (Sp7 transcription factor)
- ZC3H10 (zinc finger CCCH-type containing 10)
- KDM2B (lysine demethylase 2B)
- AMN1 (antagonist of mitotic exit network 1 homolog)
- USP12 (ubiquitin specific peptidase 12)
- VDR (vitamin D receptor)
- ETV6 (ETS variant transcription factor 6)
- PCED1B (PC-esterase domain containing 1B)
- LCP1 (lymphocyte cytosolic protein 1)
- ZNF740 (zinc finger protein 740)
- RARG (retinoic acid receptor gamma)
- SH2B3 (SH2B adaptor protein 3)
- ETS1 (ETS proto-oncogene 1, transcription factor)
- STK24 (serine/threonine kinase 24)
